Organism: Sus scrofa
Source: Gene Ontology annotations
Aspect: biological process
Evidence codes: IEA electronic annotation

Genes annotated directly (1):
- XPO5 (exportin 5): involved in, IEA

GO term: pre-miRNA export from nucleus
Transport of pre-microRNAs (pre-miRNAs) from the nucleus to the cytoplasm. Pre-miRNAs are a ~60-70 nucleotide stem loop intermediate in miRNA production, produced by the nuclear cleavage of a primary miRNA (pri-mRNA) transcript. Pre-miRNAs are transported from the nucleus to the cytoplasm where further cleavage occurs to produce a mature miRNA product.
Identifier: GO:0035281
Synonyms: pre-microRNA export from cell nucleus; pre-microRNA export out of nucleus; pre-microRNA transport from nucleus to cytoplasm; pre-microRNA-nucleus export
Parent terms: is a RNA export from nucleus; part of miRNA-mediated post-transcriptional gene silencing
